Disease: nuclear type mitochondrial complex I deficiency 22
Species: Rattus norvegicus
Database: Rat Genome Database disease ontology annotations
Description: A nuclear type mitochondrial complex I deficiency that has material basis in homozygous or compound heterozygous mutation in the NDUFA10 gene on chromosome 2q37.3.
Identifier: DOID:0112069
Synonyms: MC1DN22; NDUFA10-related condition
Parent terms: is a autosomal recessive disease; is a nuclear type mitochondrial complex I deficiency
Evidence codes: ISO sequence orthology

Genes annotated directly (1):
- Ndufa10 (NADH:ubiquinone oxidoreductase subunit A10): ISO from OMIM; ISO from ClinVar PMID:21150889
